Compound: PYRACLOSTROBIN
Species: Homo sapiens
Database: DGIdb

Targets (5):
- AR (androgen receptor): DTC
- RXRA (retinoid X receptor alpha): DTC
- TP53 (tumor protein p53): DTC
- THRB (thyroid hormone receptor beta): DTC
- NFE2L2 (NFE2 like bZIP transcription factor 2): DTC
